T helper2 (Th2) cell, Peripheral blood
Homo sapiens, CellMarker 2.0

Cell Ontology: CL:0000546
Papers: Imbalance of Th17 to Th1 cells in Behcet's disease. Clinical and experimental rheumatology 2010 (PMID 20868565) | Relation of circulating T cell profiles to airway inflammation and asthma control in asthmatic pregnancy. Acta physiologica Hungarica 2012 (PMID 22982718) | Intracellular Cytokine Detection by Flow Cytometry in Surface Marker-Defined Human Peripheral Blood Mononuclear T Cells. Current protocols in toxicology 2017 (PMID 28777444)
Tissue: Peripheral blood
Condition: normal

Marker genes (4):
- CCR4 (C-C motif chemokine receptor 4): experiment (PMID 22982718)
- CD3: experiment (PMID 28777444)
- CD4 (CD4 molecule): experiment (PMID 28777444)
- IL4 (interleukin 4): reported as IL-4; experiment (PMID 20868565, 28777444)
